# body wall muscle actin organization defective

Organism: Caenorhabditis elegans
Source: WormBase phenotype annotations

The characteristic organization of actin filaments into I-bands is disrupted. In C. elegans, actin filaments no longer appear as thin continuous longitudinal stripes along the muscle quadrants.

Genes whose perturbation gives this phenotype (19):
- apy-1 (Apyrase apy-1): (RNAi) WBPaper00031456
- asd-2 (K Homology domain-containing protein;RNA-binding protein asd-2): (RNAi) WBPaper00041641
- cyk-1 (WAPL domain-containing protein): (RNAi) WBPaper00041258
- deb-1 (Vinculin): (allele) WBPaper00001894
- fhod-1 (FH1/FH2 domain-containing protein 3;FH1/FH2 domain-containing protein 3-like;Formin HOmology Domain): (allele) WBPaper00067237
- met-2 (Histone-lysine N-methyltransferase met-2): (allele) WBPaper00062117
- mtm-3 (Phosphatidylinositol-3,5-bisphosphate 3-phosphatase MTMR3): (RNAi) WBPaper00041695
- pat-11: (allele) WBPaper00001894
- pat-12 (Protein pat-12): (allele) WBPaper00001894
- pat-2 (Integrin alpha pat-2): (allele) WBPaper00001894
- pat-3 (Integrin beta pat-3): (allele) WBPaper00001894
- pat-4 (Integrin-linked protein kinase homolog pat-4): (allele) WBPaper00001894
- pat-6 (Paralyzed arrest at two-fold protein 6): (allele) WBPaper00001894
- pat-9 (C2H2-type domain-containing protein;Zinc finger protein pat-9): (allele) WBPaper00001894
- pfn-3 (Profilin-3): (allele) WBPaper00067237
- unc-112 (Protein unc-112): (allele) WBPaper00001894
- unc-52 (Basement membrane proteoglycan;Basement membrane-specific heparan sulfate proteoglycan core protein;Ig-like domain-containing protein): (allele) WBPaper00001894
- unc-60 (Actin-depolymerizing factor 2): (allele) WBPaper00032057
- vpr-1 (Major sperm protein): (allele) WBPaper00040690

Identifier: WBPhenotype:0001570
Parent terms: is a body wall muscle thin filament variant
